Organism: Homo sapiens
Source: Harmonizome dataset HPO Gene-Disease Associations
Set type: phenotype
Association: gene-phenotype associations by mapping disease genes to disease phenotypes
Measurement: association by data aggregation

Genes (13):
- CAV1 (caveolin 1)
- ERCC2 (ERCC excision repair 2, TFIIH core complex helicase subunit)
- ERCC3 (ERCC excision repair 3, TFIIH core complex helicase subunit)
- ERCC4 (ERCC excision repair 4, endonuclease catalytic subunit)
- ERCC6 (ERCC excision repair 6, chromatin remodeling factor)
- ERCC8 (ERCC excision repair 8, CSA ubiquitin ligase complex subunit)
- GTF2H5 (general transcription factor IIH subunit 5)
- INSR (insulin receptor)
- LMNA (lamin A/C)
- PPARG (peroxisome proliferator activated receptor gamma)
- PPP1R3A (protein phosphatase 1 regulatory subunit 3A)
- PSMB8 (proteasome 20S subunit beta 8)
- ZMPSTE24 (zinc metallopeptidase STE24)

Gene list: adipose tissue loss
A loss of adipose tissue. (Human Phenotype Ontology, HP_0008887)
Link: http://compbio.charite.de/hpoweb/showterm?id=HP:0008887
